# Macrophage, Liver, Cholangiocarcinoma

Organism: Homo sapiens
Source: CellMarker 2.0
Tissue: Liver
Condition: Cholangiocarcinoma

Marker genes (3):
- SPP1 (secreted phosphoprotein 1): experiment (PMID 35347134)
- CD68 (CD68 molecule): experiment (PMID 35219893)
- CCL18 (C-C motif chemokine ligand 18): experiment (PMID 35347134)

Cell Ontology: CL:0000235
Papers: Single-cell Transcriptomic Architecture Unraveling the Complexity of Tumor Heterogeneity in Distal Cholangiocarcinoma. Cellular and molecular gastroenterology and hepatology 2022 (PMID 35219893) | Single-cell transcriptomic analysis suggests two molecularly subtypes of intrahepatic cholangiocarcinoma. Nature communications 2022 (PMID 35347134)
